# platelet dense granule

Organism: Homo sapiens
Source: Harmonizome dataset GO Cellular Component Annotations 2025
Set type: cellular component
Association: gene-cellular component associations from curated gene annotations
Measurement: association by literature curation

Electron-dense granule occurring in blood platelets that stores and secretes adenosine nucleotides and serotonin. They contain a highly condensed core consisting of serotonin, histamine, calcium, magnesium, ATP, ADP, pyrophosphate and membrane lysosomal proteins. (Gene Ontology, GO_0042827)

Genes (20):
- SELENOP (selenoprotein P)
- CLEC3B (C-type lectin domain family 3 member B)
- SGPP2 (sphingosine-1-phosphate phosphatase 2)
- ITIH3 (inter-alpha-trypsin inhibitor heavy chain 3)
- HPS4 (HPS4 biogenesis of lysosomal organelles complex 3 subunit 2)
- ITPR1 (inositol 1,4,5-trisphosphate receptor type 1)
- RAB27B (RAB27B, member RAS oncogene family)
- RARRES2 (retinoic acid receptor responder 2)
- LAMP2 (lysosome associated membrane protein 2)
- ABCC4 (ATP binding cassette subfamily C member 4 (PEL blood group))
- ECM1 (extracellular matrix protein 1)
- CDC37L1 (cell division cycle 37 like 1, HSP90 cochaperone)
- TIMP3 (TIMP metallopeptidase inhibitor 3)
- LGALS3BP (galectin 3 binding protein)
- CTSW (cathepsin W)
- FAM3C (FAM3 metabolism regulating signaling molecule C)
- APOH (apolipoprotein H)
- SERPINA4 (serpin family A member 4)
- ITIH4 (inter-alpha-trypsin inhibitor heavy chain 4)
- CD63 (CD63 molecule)

Link: http://amigo.geneontology.org/amigo/term/GO:0042827
